PLEKHH2
Homo sapiens, miEAA, NPInter mature

microRNAs (12):
- hsa-miR-1305
- hsa-miR-135b-3p
- hsa-miR-1827
- hsa-miR-186-3p
- hsa-miR-196a-3p
- hsa-miR-221-3p
- hsa-miR-297
- hsa-miR-3126-3p
- hsa-miR-3128
- hsa-miR-374a-3p
- hsa-miR-454-3p
- hsa-miR-607
